smallpox
Rattus norvegicus, Rat Genome Database disease ontology annotations

A viral infectious disease that results in infection located in skin, has material basis in Variola virus (Orthopoxvirus variola), which is transmitted by droplets from oral, nasal or pharyngeal mucosa, transmitted by contact with the body fluids, or transmitted by fomites. The infection results in formation of lesions, first on the face, hands and forearms and later on the trunk.

Identifier: DOID:8736
Synonyms: variola; variolas
Parent terms: is a milker's nodule; is a Viral Skin Diseases
Evidence codes: ISO sequence orthology

Genes annotated directly (2):
- Mthfr (methylenetetrahydrofolate reductase): treatment, ISO PMID:18454680
- Irf1 (interferon regulatory factor 1): treatment, ISO PMID:18454680
